# platelet morphogenesis

Organism: Bos taurus
Source: Gene Ontology annotations
Aspect: biological process
Evidence codes: IEA electronic annotation

Generation and organization of a platelet, a non-nucleated disk-shaped cell formed by extrusion from megakaryocytes, found in the blood of all mammals, and mainly involved in blood coagulation.

Genes annotated directly (1):
- BAP1 (BRCA1 associated deubiquitinase 1): involved in, IEA

Further genes annotated to more specific terms (7):
- CIB1 (calcium and integrin binding 1)
- GATA1 (GATA binding protein 1)
- MEF2C (myocyte enhancer factor 2C)
- MYH9 (myosin heavy chain 9)
- PTPRJ (protein tyrosine phosphatase receptor type J)
- TUBB1 (tubulin beta 1 class VI)
- WDR1 (WD repeat domain 1)

Identifier: GO:0036344
Parent terms: is a cell morphogenesis
Child terms with annotated genes: platelet formation (7)
